GPRC5A IDG GPCR ARCHS4 coexpression
Homo sapiens, Enrichr library ARCHS4 IDG Coexp

Set type: genes whose expression correlates most with the named gene across public RNA-seq samples
Resource: http://amp.pharm.mssm.edu/archs4

Genes (299):
ABCA3, ABCC3, ABHD17C, ACTN4, ADAM15, ADAM9, ADGRF5, ADGRG6, ADRM1, AGER, AGR2, AIFM2, ALPP, ALS2CL, AMOTL2, ANLN, ANXA2, ANXA3, ANXA8, ANXA8L1, AP1M2, ARHGAP29, ARHGEF16, ARHGEF28, ARHGEF34P,
ARHGEF5, ARL14, ARPC1A, ASAP2, ATP11A, ATP8B1, AVPI1, AXL, B3GNT3, B4GALT1, BACE2, BAIAP2L1, BCAR3, C1orf116, C9orf152, CA9, CAPN1, CAPN2, CAPN8, CARD10, CAST, CAV1, CAV2, CAVIN1, CBLC,
CCDC68, CCN1, CCT5, CD55, CD9, CDCP1, CDH1, CDH17, CEACAM1, CEACAM5, CEACAM6, CGN, CLDN18, CLDN4, CLDN7, CLPTM1L, COL4A4, COMT, CPA4, CRB3, CRIM1, CTNNA1, CTNNAL1, CTNND1, CTSE,
CTSH, CYB561, DAG1, DCUN1D5, DDX56, DKK1, DOCK5, DPY19L1, DSG2, DSTN, DYNC2I2, EFNA1, EHF, EIF6, ELF3, ELMO3, ELOVL1, EMP2, EPAS1, EPCAM, EPHA2, EPS8, EPS8L2, ESRP1, ESRP2,
EVPL, EZR, F11R, FERMT1, FLNB, FMO2, FOLR1, FOSL1, FSTL3, FUT3, FXYD3, FZD6, GALNT3, GBA1, GIPC1, GJB3, GLP2R, GNG12, GPA33, GPR87, GPRIN2, GRAMD2A, HIBADH, HOXC13, HTATIP2,
ID1, IL24, INF2, ITGA2, ITGA3, ITGB4, ITGB6, ITPR3, ITPRID2, JUP, KDELR2, KIAA1671, KLF5, KLK6, KRT18, KRT18P28, KRT18P29, KRT19, KRT19P1, KRT20, KRT7, KRT8, KRT80, KRT81, KRT8P18,
KRT8P36, KRT8P45, LAD1, LAMA5, LAMP3, LASP1, LDLR, LGALS3BP, LIMA1, LLGL2, LMNA, LMO7, LPCAT1, LRP5, LSR, LTBR, LY6K, MAL2, MCIDAS, MET, MISP, MLPH, MPZL2, MSLN, MST1R,
MTND4P23, MUC1, MYEOV, MYH14, MYL12B, MYO1B, MYO1C, MYO1E, MYO5B, MYOF, NAPSA, NCEH1, NDNF, NET1, NHSL3, NIBAN2, NME1, OLR1, OSMR, PDXK, PFKP, PHLDB2, PKP2, PKP3, PLA2G4F,
PLCD3, PLEK2, PLP2, PLXNB2, PMEPA1, PPARG, PPIA, PPIC, PPL, PRR15L, PRSS22, PRSS8, PSMA7, PSMB3, PTGES, PTPRF, PTPRK, PVR, PYGL, RAB25, RAC1, RBM47, RBMS2, RDH10, REG4,
RHOC, RHOD, RIPK4, ROS1, RP11-192M23.1, S100A10, S100A11, S100A13, S100A16, S100A6, S100P, SACK1H, SCNN1A, SDC1, SDC4, SDHA, SDR16C5, SERINC2, SFN, SFTA2, SFTPA1, SFTPA2, SFTPB, SFTPC, SFTPD,
SH2D4A, SHC1, SHROOM3, SLC16A5, SLC34A2, SLC39A1, SLC39A4, SLC52A2, SLCO2A1, SMAD3, SMURF1, SPINT1, SPINT2, SPR, SSH3, ST14, SUSD2, TACSTD2, TAGLN2, TBC1D2, TFAP2A, TFAP2C, TGM2, TIMP3, TINAGL1,
TJP3, TK1, TM4SF1, TMEM125, TMEM139, TMEM54, TMOD3, TMPRSS13, TNFRSF12A, TNFRSF21, TPD52L2, TRIM16, TRIM31, TSPAN15, TSPAN8, TUBB4B, TUBB6, TUFT1, UPK2, VANGL1, VGLL1, WWC1, YAP1, ZBTB45P2
